doxycycline
Homo sapiens, DSigDB

Evidence: approved drug, ChEMBL activity

Targets (3):
- EHMT2 (euchromatic histone lysine methyltransferase 2): Potency 2667.9 nM
- F2RL1 (F2R like trypsin receptor 1)
- SOD1 (superoxide dismutase 1)
